Relations of Homo sapiens GAGE10 in curated interaction databases, through Pathway Commons

GAGE10 interacts with GMCL1 (IntAct/BioGRID) [PMID 32296183].